lymphocyte aggregation (GO:0071593)
Homo sapiens, miEAA, GO Annotations indirect mature

microRNAs (11):
- hsa-miR-6825-5p
- hsa-miR-25-5p
- hsa-miR-6086
- hsa-miR-6499-3p
- hsa-miR-26b-5p
- hsa-miR-377-5p
- hsa-miR-658
- hsa-miR-455-3p
- hsa-miR-193b-3p
- hsa-miR-6516-5p
- hsa-miR-6807-5p
